prostanoid biosynthetic process
Homo sapiens, Harmonizome dataset GO Biological Process Annotations 2023

The chemical reactions and pathways resulting in the formation of prostanoids, any compound based on or derived from the prostanoate structure. (Gene Ontology, GO_0046457)

Link: http://amigo.geneontology.org/amigo/term/GO_0046457
Set type: biological process
Association: gene-biological process associations from curated gene annotations
Measurement: association by literature curation

Genes (15):
PTGS1 PTGES EDN1 PTGDS PLA2G4A PTGES3 PNPLA8 PRXL2B EDN2 AMH TBXAS1 PTGS2 CD74 DAGLB PTGIS
